# anchoring junction

Organism: Homo sapiens
Source: Gene Ontology annotations
Aspect: cellular component
Further genes annotated only to more specific terms: 779
Evidence codes: EXP inferred from experiment; IEA electronic annotation; ISS sequence or structural similarity

A cell junction that mechanically attaches a cell (and its cytoskeleton) to neighboring cells or to the extracellular matrix.

Genes annotated directly (50):
- ARHGEF40 (Rho guanine nucleotide exchange factor 40): located in, EXP PMID:25795300; IEA
- HAVCR2 (hepatitis A virus cellular receptor 2): located in, EXP PMID:24337741; IEA
- RTN4 (reticulon 4): located in, EXP PMID:21183689; IEA
- TEK (TEK receptor tyrosine kinase): located in, EXP PMID:18425119; EXP PMID:18425120; EXP PMID:27270174; IEA
- ECT2 (epithelial cell transforming 2): located in, EXP PMID:15254234; EXP PMID:16495035; IEA
- DNMBP (dynamin binding protein): located in, EXP PMID:17015620; IEA
- DPP4 (dipeptidyl peptidase 4): located in, EXP PMID:11772392; IEA
- JAML (junction adhesion molecule like): located in, EXP PMID:12869515; IEA
- PKP2 (plakophilin 2): located in, EXP PMID:28169297; IEA
- TINCR (TINCR ubiquitin domain containing): located in, EXP PMID:36369429; IEA
- APOLD1 (apolipoprotein L domain containing 1): located in, EXP PMID:35638551; IEA
- LCP1 (lymphocyte cytosolic protein 1): located in, EXP PMID:17294403; IEA
- PECAM1 (platelet and endothelial cell adhesion molecule 1): located in, EXP PMID:18388311; IEA
- CADM3 (cell adhesion molecule 3): located in, EXP PMID:38074074; IEA
- FCHSD2 (FCH and double SH3 domains 2): located in, EXP PMID:14627983; IEA
- CDC42BPB (CDC42 binding protein kinase beta): located in, EXP PMID:21240187; IEA
- MYO1E (myosin IE): located in, EXP PMID:36316095; IEA
- JAM2 (junctional adhesion molecule 2): located in, EXP PMID:10779521; EXP PMID:10945976; IEA
- CPNE3 (copine 3): located in, EXP PMID:20010870; IEA
- RAP1B (RAP1B, member of RAS oncogene family): located in, EXP PMID:20332120; IEA
- DLG1 (discs large MAGUK scaffold protein 1): located in, EXP PMID:10859302; EXP PMID:11723125; EXP PMID:7937897; IEA
- SRC (SRC proto-oncogene, non-receptor tyrosine kinase): located in, EXP PMID:22294297; IEA
- CTNND1 (catenin delta 1): located in, EXP PMID:18343367; IEA
- FSCN1 (fascin actin-bundling protein 1): located in, EXP PMID:9571235; IEA
- CLIC4 (CLIC family member 4): located in, EXP PMID:14569596; IEA
- CD2AP (CD2 associated protein): located in, EXP PMID:22891260; IEA
- DSG3 (desmoglein 3): located in, EXP PMID:18343367; IEA
- AMOTL2 (angiomotin like 2): located in, EXP PMID:28842668; IEA
- PLEKHG4B (pleckstrin homology and RhoGEF domain containing G4B): located in, EXP PMID:33310911; EXP PMID:38088892; IEA
- DBN1 (drebrin 1): located in, EXP PMID:20215400; IEA
- WWP1 (WW domain containing E3 ubiquitin protein ligase 1): located in, EXP PMID:34404733; IEA
- PARD3 (par-3 family cell polarity regulator): located in, EXP PMID:27925688; IEA
- BBLN (bublin coiled coil protein): located in, EXP PMID:33857431; IEA
- JAM3 (junctional adhesion molecule 3): located in, EXP PMID:15994945; IEA
- WDR1 (WD repeat domain 1): located in, EXP PMID:25792565; IEA
- CCDC88C (coiled-coil and HOOK domain protein 88C): located in, EXP PMID:30948426; IEA
- FAT2 (FAT atypical cadherin 2): located in, EXP PMID:17900869; IEA
- ANO7 (anoctamin 7): located in, EXP PMID:17308099; IEA
- CTNNA1 (catenin alpha 1): located in, EXP PMID:12417594; EXP PMID:16184169; IEA
- DLG5 (discs large MAGUK scaffold protein 5): located in, EXP PMID:28169360; IEA
- CEACAM1 (CEA cell adhesion molecule 1): located in, EXP PMID:16291724; EXP PMID:8018919; IEA
- CDH2 (cadherin 2): located in, EXP PMID:28169360; IEA
- CDHR2 (cadherin related family member 2): located in, EXP PMID:12117771; IEA
- PRKCZ (protein kinase C zeta): located in, EXP PMID:7597083; IEA
- PKN2 (protein kinase N2): located in, EXP PMID:20974804; IEA
- TJP1 (tight junction protein 1): located in, EXP PMID:28169360; IEA
- SCRIB (scribble planar cell polarity protein): located in, EXP PMID:27380321; IEA
- XIRP2 (xin actin binding repeat containing 2): located in, EXP PMID:15454575; IEA
- CXCR4 (C-X-C motif chemokine receptor 4): located in, EXP PMID:20215400; IEA
- DUOX2 (dual oxidase 2): located in, EXP PMID:26301257; IEA

Genes annotated directly: located in, IEA (41):
- ACTN1 (actinin alpha 1)
- ADA (adenosine deaminase)
- AJUBA (ajuba LIM protein)
- ARHGAP21 (Rho GTPase activating protein 21)
- BAIAP2L2 (BAR/IMD domain containing adaptor protein 2 like 2)
- CD99L2 (CD99 molecule like 2)
- CLCA2 (chloride channel accessory 2)
- COPS3 (COP9 signalosome subunit 3)
- CTTN (cortactin)
- EPB41L3 (erythrocyte membrane protein band 4.1 like 3)
- EPPK1 (epiplakin 1)
- FBF1 (Fas binding factor 1)
- FBP2 (fructose-bisphosphatase 2)
- FER (FER tyrosine kinase)
- HEG1 (heart development protein with EGF like domains 1)
- ITGB6 (integrin subunit beta 6)
- KDF1 (keratinocyte differentiation factor 1)
- KDR (kinase insert domain receptor)
- KRIT1 (KRIT1 ankyrin repeat containing)
- LIN7C (lin-7 cell polarity scaffold C)
- LPP (LIM domain containing preferred translocation partner in lipoma)
- MYZAP (myocardial zonula adherens protein)
- PARD3B (par-3 family cell polarity regulator beta)
- PCDH1 (protocadherin 1)
- PCDH12 (protocadherin 12)
- PRIMA1 (proline rich membrane anchor 1)
- PRX (periaxin)
- PTK7 (protein tyrosine kinase 7 (inactive))
- PTPRJ (protein tyrosine phosphatase receptor type J)
- PTPRU (protein tyrosine phosphatase receptor type U)
- RAP1A (RAP1A, member of RAS oncogene family)
- RAPGEF2 (Rap guanine nucleotide exchange factor 2)
- SDCCAG8 (SHH signaling and ciliogenesis regulator SDCCAG8)
- SIGMAR1 (sigma receptor chaperone 1)
- SNTA1 (syntrophin alpha 1)
- SNTB1 (syntrophin beta 1)
- SNTB2 (syntrophin beta 2)
- SORBS3 (sorbin and SH3 domain containing 3)
- SYMPK (symplekin scaffold protein)
- TBC1D2 (TBC1 domain family member 2)
- TIAM1 (TIAM Rac1 associated GEF 1)

Genes annotated directly: located in, ISS; IEA (26):
DNM2, CTNNB1, HMCN1, CRB2, KCNA1, LIN7A, JUP, LIN7B, FYB1, FLRT1, GJA1, SCN5A, ADGRL3, NPHP1, KCND2, YES1, RAI14, SLC3A2, MIP, SLC8A3, DSTYK, PLEKHG5, CD53, ATN1, ITGB1,
ACTN4

Identifier: GO:0070161
Synonyms: anchoring cell junction
Parent terms: is a cell junction
Child terms with annotated genes: cell-cell junction (547); cell-substrate junction (414)
